# gamma-glutamylaminecyclotransferase activity

Organism: Canis lupus familiaris
Source: Gene Ontology annotations
Aspect: molecular function
Evidence codes: IEA electronic annotation

Catalysis of the reaction: epsilon-(L-gamma-glutamyl)-L-lysine = L-lysine + 5-oxo-L-proline.

Genes annotated directly (1):
- GGACT (gamma-glutamylamine cyclotransferase): enables, IEA

Identifier: GO:0061929
Parent terms: is a amidine-lyase activity
